Organism: Canis lupus familiaris
Source: Gene Ontology annotations
Aspect: molecular function
Evidence codes: IBA biological aspect of ancestor; IEA electronic annotation

Genes annotated directly (1):
- DAZAP1 (DAZ associated protein 1): enables, IBA; IEA

Genes annotated directly: enables, IEA (4):
ATXN1, PNPT1, PATL1, HNRNPDL

GO term: poly(G) binding
Binding to a sequence of guanine residues in an RNA molecule.
Identifier: GO:0034046
Synonyms: poly(G) binding, within an RNA molecule; poly(rG) binding
Parent terms: is a poly-purine tract binding
